Transcription factor: IKZF2 (IKAROS family zinc finger 2)
Species: Homo sapiens
Database: ChEA3 tissue library, heart
Content: genes co-expressed with the factor in samples of this tissue

Co-expressed genes (300):
CEP192, LTN1, KLF12, ZBTB41, UBR1, CEP350, STAG1, RSBN1, EEIG2, ARHGAP5, FNIP1, MAP3K2, ZNF654, RLF, HFM1, CEP70, VCPIP1, TBC1D31, TASOR, TRAPPC8, CRYBG3, MKLN1, SNX13, LNPK, ZFX,
ZNF451, MYO9A, MLH3, SWT1, DENND4C, SP4, SMAD5, ZNF644, TBL1XR1, ZFP14, ZBTB10, BARD1, CSRNP3, TRPM7, ZNF510, MAP4K3, HCFC2, SLF1, FAM135A, PTAR1, NBAS, CEP44, TMEM106B, ZNF426, LNPEP,
SETX, ZNF250, KIAA0825, LIN7A, PYGO1, CCDC7, ANKAR, PSD3, TDRD3, SYDE2, ZNF518B, ZNF780A, BLTP1, ZNF772, VPS50, BTBD8, MRPL42, ATM, PIK3CA, BLTP3B, APC, STYX, GPSM2, CDKAL1, ZFP82,
RAPGEF6, ATAD2B, STRN3, PDS5B, ZC3H12C, MYNN, ZFYVE16, PCM1, NLGN1, BIRC6, CNTLN, DPY19L1P1, ZNF527, CENPC, FOXN2, HECTD1, RANBP17, GDAP2, MAN1A2, ANGEL2, PTBP2, TBC1D32, WDFY3, RAP2A, TTC21B,
ATE1, SCAF11, FEM1B, ZBTB44, LPP, DENND1B, ATF7IP, HLTF, SPICE1, MANEA, ZNF557, SPATA7, PANK3, BDP1, ERCC6L2, HACE1, ZNF418, USP45, ARHGAP12, CTNNA3, ADGRB3, ZNF354C, TUT4, CCDC102B, RICTOR,
LNX2, INPP4B, INTS2, LIN7C, ZNF12, PDSS1P1, ZMYM1, N4BP2, ATP11B, ADGRL3, DOP1A, KBTBD7, CHD9, MPHOSPH9, ZNF420, SEPSECS, ZNF782, HEATR5B, CAMSAP2, MIOS, HIPK3, FSD1L, RBMS3, ANKRD26, ZBTB6,
ELF2, PIBF1, B3GALNT2, SPG11, PKN2, SCAF8, ZNF562, TBC1D12, GAS2, MIB1, PPP1R9A, ARFGEF1, ALS2, TPP2, JMY, GPATCH2, UBR2, ZNF501, LEMD3, KIAA1586, PIK3C3, MTMR9, CCDC88A, CRPPA, CRNKL1,
CSNK1G3, RTTN, ZNF254, ZNF91, GCFC2, GPRIN3, PCDH9, TOP2B, SLK, ZNF776, MSH3, METTL25, ZNF594, PUS10, MAGI3, CEP43, ZFP1, RP11-22B10.3, LAMA2, BMPR1A, PDIK1L, ZNF480, ZYG11B, DYRK1A, AASDH,
NEMP2, ZNF568, HECTD2, ZNF709, RBAK, ZNF805, LRP6, DGKH, ZNF615, LIN54, ZNF559, VPS54, LRRC58, ZNF460, ZNF680, ICE2, TCEANC, ZNF285, STK3, NUFIP2, ZFAND4, UBR5, MORC3, ZNF283, IFT88,
CNTRL, WDR36, ZNF17, CEP290, STAM2, DLG2, LCORL, STRN, USP25, UBN2, LIN9, OXR1, ZNF570, KATNAL1, ARMC8, ZCCHC4, GPD2, ATF2, MPDZ, RAB33B, REV3L, PHC3, ZNF98, RANBP2, ZNF234,
PDE10A, PTPRG, PALS1, ZNF233, QKI, SPRED1, SLC9C1, ITCH, TMTC3, RUFY2, ARFGEF2, ZNF572, FPGT, PAN3, TMEM170B, ERBB4, NUP58, ARL5A, GEMIN5, ZNF678, ESCO1, SENP7, SIKE1, MIER3, SAMTOR,
AC159540.14, ZNF704, OXNAD1, APPL1, NEDD1, SCYL3, FGD4, VPS8, SPATA6, SEMA5A, ZNF407, JMJD1C, SMAD2, EXOC5, GTPBP10, JAK2, AKAP5, IBTK, NCBP1, AC000367.1, MED23, MRPS30, CCDC50, DCAF10, ANK2
